Phenotype: Acral blistering
Species: Homo sapiens
Database: Human Phenotype Ontology gene annotations
Description: Bullae (defined as fluid-filled blisters more than 5 mm in diameter with thin walls) of the skin with an acral distribution (affecting peripheral regions such as hands and feet).
Identifier: HP:0031045
Parent terms: is a Blistering by anatomical location

Genes with this phenotype in their diseases (9):
- COL17A1 (collagen type XVII alpha 1 chain): Localized junctional epidermolysis bullosa (ORPHA:251393, frequent)
- COL7A1 (collagen type VII alpha 1 chain): Autosomal dominant generalized dystrophic epidermolysis bullosa (ORPHA:231568, frequent); Localized dystrophic epidermolysis bullosa, acral form (ORPHA:158673, frequent)
- FBXO28 (F-box protein 28): developmental and epileptic encephalopathy 100 (OMIM:619777, 1/1)
- FERMT1 (FERM domain containing kindlin 1): Kindler syndrome (OMIM:173650, 11/11)
- ITGB4 (integrin subunit beta 4): Localized junctional epidermolysis bullosa (ORPHA:251393, frequent)
- KRT14 (keratin 14): Naegeli-Franceschetti-Jadassohn syndrome (ORPHA:69087, occasional)
- KRT5 (keratin 5): Epidermolysis bullosa simplex with circinate migratory erythema (ORPHA:158681, frequent)
- PLEC (plectin): PLEC-related intermediate epidermolysis bullosa simplex without extracutaneous involvement (ORPHA:79401, frequent)
- SMARCAD1 (SNF2 related chromatin remodeling ATPase with DExD box 1): BASAN syndrome (OMIM:129200, 11/14)
